Organism: Xenopus tropicalis
Source: Alliance of Genome Resources disease annotations
Evidence codes: IEA electronic annotation

Associated genes (1):
- cryba1 (crystallin beta A1): implicated via orthology, IEA based on Cryba1 (Rno)

Further genes annotated to more specific terms (5):
ctnna1, htra1, htra4, mapkapk3, prph2l

Disease: dystrophies primarily involving the retinal pigment epithelium
Identifier: DOID:14252
Parent terms: is a fundus dystrophy
Child terms with annotated genes: patterned macular dystrophy (5)
